# ILOMASTAT

Organism: Homo sapiens
Source: Probes & Drugs

Targets (20):
- ADAM10 (ADAM metallopeptidase domain 10): inhibitor; biochemical pActivity 8.09
- ADAM12 (ADAM metallopeptidase domain 12): inhibitor; biochemical pActivity 8.23; cellular pActivity 8.23
- ADAM17 (ADAM metallopeptidase domain 17): inhibitor; biochemical pActivity 8.12
- ADAM9 (ADAM metallopeptidase domain 9): inhibitor; biochemical pActivity 9.0
- ADAMTS4 (ADAM metallopeptidase with thrombospondin type 1 motif 4): cellular pActivity 6.32
- ADAMTS5 (ADAM metallopeptidase with thrombospondin type 1 motif 5): cellular pActivity 6.3
- LEF: inhibitor
- MMP1 (matrix metallopeptidase 1): inhibitor; biochemical pActivity 8.74
- MMP12 (matrix metallopeptidase 12): inhibitor; biochemical pActivity 8.62; cellular pActivity 8.62
- MMP13 (matrix metallopeptidase 13): inhibitor; biochemical pActivity 9.55
- MMP14 (matrix metallopeptidase 14): inhibitor; biochemical pActivity 8.3
- MMP15 (matrix metallopeptidase 15): inhibitor; biochemical pActivity 8.1
- MMP16 (matrix metallopeptidase 16): inhibitor; biochemical pActivity 8.1
- MMP17 (matrix metallopeptidase 17): inhibitor; biochemical pActivity 8.47
- MMP2 (matrix metallopeptidase 2): inhibitor; biochemical pActivity 8.94
- MMP26 (matrix metallopeptidase 26): inhibitor; biochemical pActivity 7.77
- MMP3 (matrix metallopeptidase 3): inhibitor; biochemical pActivity 7.49
- MMP7 (matrix metallopeptidase 7): inhibitor; biochemical pActivity 8.29
- MMP8 (matrix metallopeptidase 8): inhibitor; biochemical pActivity 8.96
- MMP9 (matrix metallopeptidase 9): inhibitor; biochemical pActivity 8.43
